Organism: Homo sapiens
Source: Orphanet rare diseases and associated genes

Associated genes (1):
- GUCY1A1 (guanylate cyclase 1 soluble subunit alpha 1): disease-causing germline mutation(s) (loss of function), PMID:24581742

Disease: Moyamoya disease with early-onset achalasia
Moyamoya disease with early-onset achalasia is an exceedingly rare autosomal recessive neurological disorder reported only in a few families so far. It is characterized by the association of early onset achalasia (manifesting in infancy) with severe intracranial angiopathy that is consistent with moyamoya angiopathy in most cases (moyamoya disease). Other variable associated manifestations include hypertension, Raynaud phenomenon, and livedo reticularis.
Identifier: ORPHA:401945
Parent terms: is a Rare gastroesophageal disease; is a Rare disorder with a moyamoya angiopathy; is a Genetic gastro-esophageal disease
